Organism: Mus musculus
Source: TISSUES (Jensen lab), knowledge channel; confidence from 1 to 5
Aspect: BrendaTissueOBO

Genes annotated directly (1):
- Prmt1 (protein arginine N-methyltransferase 1): confidence 4, UniProtKB-RC

Term: erythroblast
Any of the nucleated cells normally found only in bone marrow that develop into erythrocytes.
Identifier: BTO:0001571
Parent terms: is a marrow cell
